neuron apoptotic process (GO:0051402)
Rattus norvegicus, miEAA, GO Annotations indirect mature

microRNAs (35):
rno-miR-140-5p, rno-miR-141-3p, rno-miR-30b-5p, rno-miR-30c-5p, rno-miR-133a-3p, rno-miR-376b-5p, rno-miR-138-5p, rno-miR-98-5p, rno-miR-10b-5p, rno-miR-16-5p, rno-miR-21-5p, rno-miR-133b-5p, rno-miR-195-5p, rno-miR-9a-5p, rno-miR-206-3p, rno-miR-17-5p, rno-miR-200a-3p, rno-miR-134-5p, rno-miR-93-5p, rno-miR-1-3p, rno-miR-124-3p, rno-miR-34a-5p, rno-miR-210-5p, rno-miR-106b-5p, rno-miR-155-5p,
rno-miR-433-3p, rno-let-7a-5p, rno-miR-29a-3p, rno-miR-30a-5p, rno-let-7d-5p, rno-miR-145-5p, rno-miR-378a-3p, rno-miR-378a-5p, rno-miR-181a-5p, rno-miR-15b-5p
